# immunodeficiency 70

Organism: Rattus norvegicus
Source: Alliance of Genome Resources disease annotations
Evidence codes: IEA electronic annotation

A combined T cell and B cell immunodeficiency characterized by decreased CD4+ T cells, decreased CD19+ B cells, recurrent bacterial infections, and severe cutaneous warts on the hands, feet, and face that has material basis in heterozygous mutation in the IVNS1ABP gene on chromosome 1q25.3.

Associated genes (1):
- Ivns1abp (influenza virus NS1A binding protein): implicated via orthology, IEA based on IVNS1ABP (Hsa)

Identifier: DOID:0112005
Synonyms: IMD70
Parent terms: is a autosomal dominant disease; is a combined T cell and B cell immunodeficiency
